# choline binding

Organism: Rattus norvegicus
Source: Gene Ontology annotations
Aspect: molecular function
Evidence codes: IDA direct assay; ISO sequence orthology

Binding to choline, the amine 2-hydroxy-N,N,N-trimethylethanaminium.

Genes annotated directly (6):
- Acp3 (acid phosphatase 3): enables, IDA PMID:977936
- Bche (butyrylcholinesterase): enables, IDA PMID:1133098; IDA PMID:126256
- Chat (choline O-acetyltransferase): enables, IDA PMID:126256; IDA PMID:4008917
- Chka (choline kinase alpha): enables, IDA PMID:12815193
- Flvcr2 (FLVCR choline and putative heme transporter 2): enables, ISO
- Slc5a7 (solute carrier family 5 member 7): enables, ISO

Identifier: GO:0033265
Parent terms: is a cation binding
